# Beta-Amyloid Peptide 1-42 (E22delta) Click Peptide

Organism: Homo sapiens
Source: Enrichr library PhenGenI Association 2021
Set type: genes mapped to variants associated with a trait
Resource: https://www.ncbi.nlm.nih.gov/gap/phegeni

Genes (12):
CRIPTO, LINC01023, CAVIN4, ANK3, ACSS3, GAPDHP26, PRRC1, ALS2CL, KRT86, RPS20P3, CTXN3, XRCC1
